ZNF619 (zinc finger protein 619)
Homo sapiens, ChEA3 tissue library, adipose

Content: genes co-expressed with the factor in samples of this tissue

Co-expressed genes (300):
ZNF250, ALG11, RDH16, CCDC171, ZNF347, MCM9, ZNF225, PRDM5, CPLANE1, CFAP251, SMAD2, NPAT, ZNF283, PAXIP1, ZNF236, NF1, FGGY, SCLT1, GIGYF2, QSER1, VPS13B, ZNF264, TMPRSS4, NRDE2, ALMS1,
SPICE1, ABRAXAS1, PLEKHA5, TSEN2, ZNF714, TUT4, KMT2A, TCAF2, MBD5, ZFYVE26, AMN1, SHPRH, SCAPER, CDK12, KIAA0586, CCDC30, MED17, PHF3, TEX9, BDP1, PCDHGA8, XRCC2, TMEM67, EFHC1, ZNF292,
ERVW-1, MPV17L, CCDC169, SLC60A2, GADL1, RP11-124L9.2, CHP2, DPY19L2P2, ZNF780B, ZNF670-ZNF695, MYLK3, ANKRD17, KDM5A, SRD5A1, RP1-76C18.1, MTRFR, NFX1, ABI2, PUS7L, ZNF407, AC008072.1, RP11-646I6.3, CHD6, ACSM2A, ERC1,
ZFP82, FBXO15, C4BPB, KCNV1, ZNF814, ADAM32, ANKRD26, CYB5R4, ASH1L, POTEI, ZNF470, RP11-386I23.1, ATP10B, POTEC, UBR5, TPH2, SFT2D2, CEP350, RP11-484L7.2, IGFL4, CLASP1, CSTPP1, ZNF490, AGO3, TMEM236,
CMSS1, AKR1B15, SBNO1, KMT2C, EYS, BAZ2B, ACSM2B, HELZ, TEX10, DDHD1, PDE6A, BRD10, NOTCH2NLA, GLB1L3, ZNF782, ZNF587, MDN1, CFAP69, SDCCAG8, NOPCHAP1, CBX5, RP11-454F8.2, ZNF562, DLEU1, CCDC122,
TSPAN19, BCAS4, CTD-2554C21.2, EPPIN, RP11-9J18.1, ZNF844, ZNF611, DST, KIAA0825, PRDM7, PAPOLG, CTCFL, TTC34, PEAK1, USF3, WFDC1, ZNF555, FAM227A, POFUT3, TRPM7, SLFN12L, ZNF765, MAML2, CTD-2206N4.4, BLTP1,
ZNF81, RP11-536C10.3, HECTD4, KIAA2012, HERC1, ZNF221, DIP2C-AS1, XRN1, SMG1, PCNT, ERCC6L2, SBF2, DNAJC16, KYNU, ZNF429, QTRT2, CYB5R5, TFPI, WDFY3, HUWE1, FBXL2, INTU, UGT1A1, CDC42BPA, RP11-15J10.8,
ZBED6, ANXA13, SPINK9, ZNF471, C12orf60, FANCM, ZNF623, EFCAB13, SERPINA10, ZNF486, TIGD1, BIRC6, FMO5, RP11-468E2.4, TTC21B, ZNF621, SPG11, B3GAT1, CHD9, ZC3H14, MAPKAPK5, EFCAB6, PTPN14, GMEB1, RP11-188C12.2,
MYCBP2, LHFPL5, EFCAB5, AKAP9, ZNF791, ZNF852, LPP, VPS13D, TNFRSF9, C2orf81, CC2D2A, SPDYE16, FCRL5, CYP20A1, GALR1, SPATA6L, FBXL20, ZSCAN25, UBN2, ATAD2B, NBPF9, TAF8, REV3L, MED13, ZRANB3,
MLANA, CCDC125, DENND2C, NBEAL1, MORN1, RILPL1, ZNF141, SLC22A25, RSF1, RIF1, ABCB9, ATM, ASB4, ANKRD36B, N4BP2, NCOR1, ZNF431, BTBD7, MCPH1, CSPP1, ZNF549, TBC1D32, UNC80, ZSCAN30, ZNF609,
IYD, ZNF708, PCM1, DDX10, ANKRD20A19P, ABCC9, APLF, CAPS2, AVL9, RP11-203I2.2, TMEM40, USP34, HSD17B2, CARD6, MAK, ADCY2, GALK2, INO80C, RP11-749H20.3, LINC02898, INVS, PPIP5K2, ZNF451, CLLU1, ZNF674,
SLC4A1AP, BOD1L1, DNAH7, STK3, ZNF585B, CEP83, DEPDC5, OTULIN, B3GALNT2, ZNF780A, RPAP2, REL, TTF2, TRRAP, ZBTB37, OPRM1, ADGRF1, KLRD1, HTRA4, PHF20, TOR1AIP2, BEST3, LARGE1, BRWD1, ZNF567
